GO term: regulation of adenylate cyclase-activating G protein-coupled receptor signaling pathway
Species: Canis lupus familiaris
Database: Gene Ontology annotations
Description: Any process that modulates the frequency, rate or extent of an adenylate cyclase-activating G protein-coupled receptor signaling pathway.
Identifier: GO:0106070
Synonyms: regulation of adenylate cyclase-activating G-protein coupled receptor signaling pathway
Parent terms: is a regulation of G protein-coupled receptor signaling pathway
Regulates: regulates adenylate cyclase-activating G protein-coupled receptor signaling pathway
Child terms with annotated genes: positive regulation of adenylate cyclase-activating G protein-coupled receptor signaling pathway (3); negative regulation of adenylate cyclase-activating G protein-coupled receptor signaling pathway (8)
Aspect: biological process
Evidence codes: IEA electronic annotation

Genes annotated directly (2):
- A0A8I3PKQ4: involved in, IEA
- MRAP2 (melanocortin 2 receptor accessory protein 2): involved in, IEA

Further genes annotated to more specific terms (11):
- PDE3A (phosphodiesterase 3A)
- GSK3A (glycogen synthase kinase 3 alpha)
- MGRN1 (mahogunin ring finger 1)
- NOS1 (nitric oxide synthase 1)
- PDE2A (phosphodiesterase 2A)
- AGRP (agouti related neuropeptide)
- ASIP (agouti signaling protein)
- CRTC3 (CREB regulated transcription coactivator 3)
- LOC119864477 (CREB-regulated transcription coactivator 3-like)
- ATP2B4 (ATPase plasma membrane Ca2+ transporting 4)
- POMC (proopiomelanocortin)
